Organism: Rattus norvegicus
Source: Alliance of Genome Resources disease annotations
Evidence codes: IEA electronic annotation

Associated genes (5):
- Atp11a (ATPase phospholipid transporting 11A): implicated via orthology, IEA based on ATP11A (Hsa)
- Dspp (dentin sialophosphoprotein): implicated via orthology, IEA based on DSPP (Hsa)
- Espn (espin): implicated via orthology, IEA based on ESPN (Hsa)
- Grhl2 (grainyhead-like transcription factor 2): implicated via orthology, IEA based on grhl2b (Dre)
- Trrap (transformation/transcription domain-associated protein): implicated via orthology, IEA based on trrap (Dre)

Further genes annotated to more specific terms (68):
- Dmxl2 (Dmx-like 2)
- Atp2b2 (ATPase plasma membrane Ca2+ transporting 2)
- Pou4f3 (POU class 4 homeobox 3)
- Diaph3 (diaphanous-related formin 3)
- Actbl2 (actin, beta-like 2)
- Diaph1 (diaphanous-related formin 1)
- Tmc1 (transmembrane channel-like 1)
- Col11a1 (collagen type XI alpha 1 chain)
- Myo6 (myosin VI)
- Slc44a4 (solute carrier family 44, member 4)
- Thoc1 (THO complex subunit 1)
- Abcc1 (ATP binding cassette subfamily C member 1)
- Diaph2 (diaphanous-related formin 2)
- Nlrp3 (NLR family, pyrin domain containing 3)
- Six1 (SIX homeobox 1)
- Map1b (microtubule-associated protein 1B)
- Mir96 (microRNA 96)
- Pde1c (phosphodiesterase 1C)
- Gjb6 (gap junction protein, beta 6)
- Tecta (tectorin alpha)
- Slc17a8 (solute carrier family 17 member 8)
- Acta1 (actin, alpha 1, skeletal muscle)
- Actg2 (actin gamma 2, smooth muscle)
- Cd164 (CD164 molecule)
- Myo3a (myosin IIIA)
- Trpv4 (transient receptor potential cation channel, subfamily V, member 4)
- Tnc (tenascin C)
- Actg1l1 (actin, gamma 1 like 1)
- Gjb3 (gap junction protein, beta 3)
- Acta2 (actin alpha 2, smooth muscle)
- Slc12a2 (solute carrier family 12 member 2)
- Osbpl2 (oxysterol binding protein-like 2)
- Myh14 (myosin heavy chain 14)
- Diablol1 (diablo, IAP-binding mitochondrial protein like 1)
- Actg1-ps4 (actin, gamma 1, pseudogene 4)
- Gjb2 (gap junction protein, beta 2)
- Rest (RE1-silencing transcription factor)
- Atoh1 (atonal bHLH transcription factor 1)
- Myh9 (myosin, heavy chain 9)
- Ccdc50 (coiled-coil domain containing 50)
- Col11a2 (collagen type XI alpha 2 chain)
- Gsdme (gasdermin E)
- Kcnq4 (potassium voltage-gated channel subfamily Q member 4)
- Ptprq (protein tyrosine phosphatase, receptor type, Q)
- Kitlg (KIT ligand)
- Lmx1a (LIM homeobox transcription factor 1 alpha)
- Wfs1 (wolframin ER transmembrane glycoprotein)
- Homer2 (homer scaffold protein 2)
- Eya4 (EYA transcriptional coactivator and phosphatase 4)
- Pls1 (plastin 1)
- Pi4kb (phosphatidylinositol 4-kinase beta)
- Diablo (diablo, IAP-binding mitochondrial protein)
- Mcm2 (minichromosome maintenance complex component 2)
- Actc1 (actin, alpha, cardiac muscle 1)
- Tbc1d24 (TBC1 domain family, member 24)
- Crym (crystallin, mu)
- P2rx2 (purinergic receptor P2X 2)
- Ripor2 (RHO family interacting cell polarization regulator 2)
- Usp48 (ubiquitin specific peptidase 48)
- Actb (actin, beta)
- Ceacam16 (CEA cell adhesion molecule 16, tectorial membrane component)
- Epha10 (EPH receptor A10)
- Actg1 (actin, gamma 1)
- Elmod3 (ELMO domain containing 3)
- Tmem43 (transmembrane protein 43)
- Myo7a (myosin VIIA)
- Greb1l (GREB1 like retinoic acid receptor coactivator)
- Coch (cochlin)

Disease: autosomal dominant nonsyndromic deafness
A nonsyndromic deafness characterized by an autosomal dominant inheritance mode.
Identifier: DOID:0050564
Synonyms: autosomal dominant deafness; AUTOSOMAL DOMINANT NONSYNDROMIC HEARING IMPAIRMENT; AUTOSOMAL DOMINANT NONSYNDROMIC HEARING LOSS; AUTOSOMAL DOMINANT NON-SYNDROMIC SENSORINEURAL DEAFNESS TYPE DFNA
Parent terms: is a nonsyndromic deafness; is a autosomal dominant disease; is a sensorineural hearing loss
Child terms with annotated genes: autosomal dominant auditory neuropathy 1 (3); autosomal dominant nonsyndromic deafness 37 (1); autosomal dominant nonsyndromic deafness 80 (1); autosomal dominant nonsyndromic deafness 82 (1); autosomal dominant nonsyndromic deafness 84 (1); autosomal dominant nonsyndromic deafness 85 (1); autosomal dominant nonsyndromic deafness 87 (1); autosomal dominant nonsyndromic deafness 90 (1); autosomal dominant nonsyndromic deafness 81 (1); autosomal dominant nonsyndromic deafness 83 (1); autosomal dominant nonsyndromic deafness 86 (1); autosomal dominant nonsyndromic deafness 88 (1); autosomal dominant nonsyndromic deafness 89 (1); autosomal dominant nonsyndromic deafness 71 (1); autosomal dominant nonsyndromic deafness 72 (1); autosomal dominant nonsyndromic deafness 73 (1); autosomal dominant nonsyndromic deafness 34 (1); autosomal dominant nonsyndromic deafness 1 (1); autosomal dominant nonsyndromic deafness 10 (1); autosomal dominant nonsyndromic deafness 11 (1); autosomal dominant nonsyndromic deafness 12 (1); autosomal dominant nonsyndromic deafness 13 (1); autosomal dominant nonsyndromic deafness 15 (1); autosomal dominant nonsyndromic deafness 17 (1); autosomal dominant nonsyndromic deafness 20 (9); autosomal dominant nonsyndromic deafness 21 (1); autosomal dominant nonsyndromic deafness 22 (1); autosomal dominant nonsyndromic deafness 23 (1); autosomal dominant nonsyndromic deafness 25 (2); autosomal dominant nonsyndromic deafness 27 (1); autosomal dominant nonsyndromic deafness 28 (1); autosomal dominant nonsyndromic deafness 2A (2); autosomal dominant nonsyndromic deafness 2B (1); autosomal dominant nonsyndromic deafness 36 (1); autosomal dominant nonsyndromic deafness 3A (1); autosomal dominant nonsyndromic deafness 3B (1); autosomal dominant nonsyndromic deafness 40 (1); autosomal dominant nonsyndromic deafness 41 (1); autosomal dominant nonsyndromic deafness 44 (1); autosomal dominant nonsyndromic deafness 4A (2); autosomal dominant nonsyndromic deafness 4B (1); autosomal dominant nonsyndromic deafness 5 (1); autosomal dominant nonsyndromic deafness 50 (1); autosomal dominant nonsyndromic deafness 56 (1); autosomal dominant nonsyndromic deafness 6 (1); autosomal dominant nonsyndromic deafness 64 (2); autosomal dominant nonsyndromic deafness 65 (1); autosomal dominant nonsyndromic deafness 66 (1); autosomal dominant nonsyndromic deafness 67 (1); autosomal dominant nonsyndromic deafness 68 (1); autosomal dominant nonsyndromic deafness 69 (1); autosomal dominant nonsyndromic deafness 7 (1); autosomal dominant nonsyndromic deafness 70 (1); autosomal dominant nonsyndromic deafness 9 (1); autosomal dominant nonsyndromic deafness 78 (1); autosomal dominant nonsyndromic deafness 74 (1); autosomal dominant nonsyndromic deafness 75 (1); autosomal dominant nonsyndromic deafness 76 (1); autosomal dominant nonsyndromic deafness 77 (1); autosomal dominant auditory neuropathy 3 (1)
